Therapeutic Target Database, successful target

Drugs by highest clinical status
Approved: Mefloquine (binder)


Target: Plasmodium 80S ribosome (Malaria 80S)
